Disease: Congenital Erythroderma with Palmoplantar Keratoderma, Hypotrichosis, and Hyper-IgE
Species: Homo sapiens
Database: Rat Genome Database disease ontology annotations
Identifier: DOID:9007380
Synonyms: EPKHE; ERYTHRODERMA, CONGENITAL, WITH PALMOPLANTAR KERATODERMA, HYPOTRICHOSIS, RECURRENT INFECTIONS, AND MULTIPLE FOOD ALLERGIES; SAM SYNDROME; SEVERE DERMATITIS, MULTIPLE ALLERGIES, AND METABOLIC WASTING SYNDROME; SEVERE DERMATITIS-MULTIPLE ALLERGIES-METABOLIC WASTING SYNDROME
Parent terms: is a palmoplantar keratosis; is a hypotrichosis; is a primary immunodeficiency disease; is a Exfoliative Dermatitis; is a Genetic Skin Diseases; is a Multiple Abnormalities
Evidence codes: IAGP association of genotype and phenotype

Genes annotated directly (2):
- DSP (desmoplakin): IAGP from ClinVar PMID:25741868
- DSG1 (desmoglein 1): IAGP from OMIM; IAGP from ClinVar PMID:19018793; IAGP from ClinVar PMID:25741868
